Organism: Rattus norvegicus
Source: Gene Ontology annotations
Aspect: cellular component
Evidence codes: IBA biological aspect of ancestor; IEA electronic annotation; IPI physical interaction; ISO sequence orthology; ISS sequence or structural similarity

Genes annotated directly (4):
- Unc80: part of, IBA; IEA; ISO
- Scnn1a: part of, IPI PMID:12136275; ISS; IBA; IEA; 1 more
- Scnn1b: part of, IPI PMID:12136275; ISS; IBA; IEA; 1 more
- Scnn1g: part of, IPI PMID:12136275; ISS; IBA; IEA; 1 more

Genes annotated directly: part of, ISO (5):
Scn1a, Scn8a, Trpm4, Scn5a, Scn1b

Further genes annotated to more specific terms (21):
Cacna1g, Grik4, Scn2b, Nalcn, Gria4, Cacna1i, Grik1, Scn4a, Unc79, Scn4b, Grik5, Scn10a, Scn3a, Scn2a, Grik2, Cacna1h, Scn11a, Scn9a, Scn3b, Grik3, Nalf1

GO term: sodium channel complex
An ion channel complex through which sodium ions pass.
Identifier: GO:0034706
Parent terms: is a cation channel complex
Child terms with annotated genes: voltage-gated sodium channel complex (20); kainate selective glutamate receptor complex (6)
